TANGO2-related metabolic encephalopathy and arrythmias
Rattus norvegicus, Rat Genome Database disease ontology annotations

A syndrome that is characterized by episodic metabolic degeneration affecting skeletal muscle, cardiac muscle, and the nervous system and that has material basis in homozygous or compound heterozygous mutation in the TANGO2 gene on chromosome 22q11.

Identifier: DOID:0081386
Synonyms: MECRCN; METABOLIC CRISES, RECURRENT, WITH RHABDOMYOLYSIS, CARDIAC ARRHYTHMIAS, AND NEURODEGENERATION; METABOLIC CRISES WITH RHABDOMYOLYSIS, CARDIAC ARRHYTHMIAS, AND NEURODEGENERATION; recurrent metabolic encephalomyopathic crises associated with rhabdomyolysis, cardiac arrhythmias, and neurodegeneration; RECURRENT METABOLIC ENCEPHALOMYOPATHIC CRISES-RHABDOMYOLYSIS-CARDIAC ARRHYTHMIA-INTELLECTUAL DISABILITY SYNDROME; Recurrent Metabolic Encephalomyopathic Crises with Rhabdomyolysis, Cardiac Arrhythmias, and Neurodegeneration
Parent terms: is a autosomal recessive disease; is a syndrome; is a neuroaxonal dystrophy; is a Cardiac Arrhythmias; is a Rhabdomyolysis; is a Metabolic Brain Diseases
Evidence codes: ISO sequence orthology

Genes annotated directly (2):
- Bicd2 (BICD cargo adaptor 2): ISO from ClinVar PMID:25741868
- Tango2 (transport and golgi organization 2 homolog): ISO from OMIM; ISO from ClinVar PMID:16199547
